# absent central nervous system

Organism: Xenopus laevis
Source: Xenbase phenotype annotations

Absence of central nervous system.

Genes whose perturbation gives this phenotype (2):
- crim1.S (cysteine rich transmembrane BMP regulator 1 (chordin-like) S homeolog): morpholino injection PMID:22427856
- crim1.L (cysteine rich transmembrane BMP regulator 1 (chordin-like) L homeolog): morpholino injection PMID:22427856

Identifier: XPO:0103274
Synonyms: missing central nervous system
